# MP:0009593 absent chorion

Organism: Mus musculus
Source: Enrichr library MGI Mammalian Phenotype 2017
Set type: genes associated with a phenotype

Genes (14):
Wnt3 Snai1 Hnf4a Gnpnat1 Hsd17b12 Cubn Elf5 Smad2 Hsp90b1 Bptf Lin9 Dab2 Mtch2 Acvr1
